GO term: phosphopantothenoylcysteine decarboxylase complex
Species: Saccharomyces cerevisiae S288C
Database: Gene Ontology annotations
Description: A protein complex that catalyzes decarboxylation of 4'-phosphopantothenoylcysteine to yield 4'-phosphopantetheine; this is the third step in the biosynthesis of Coenzyme A. The complex is homotrimeric in many eukaryotes, but is a heterotrimer in Saccharomyces.
Identifier: GO:0071513
Parent terms: is a catalytic complex; part of cytoplasm
Aspect: cellular component
Evidence codes: IBA biological aspect of ancestor; IDA direct assay; IPI physical interaction

Genes annotated directly (3):
- VHS3 (phosphopantothenoylcysteine decarboxylase complex subunit VHS3): part of, IDA PMID:19915539; IPI PMID:26514574; IBA
- SIS2 (phosphopantothenoylcysteine decarboxylase complex subunit SIS2): part of, IDA PMID:19915539; IPI PMID:26514574; IBA
- CAB3 (phosphopantothenoylcysteine decarboxylase complex subunit CAB3): part of, IDA PMID:19915539; IPI PMID:26514574; IBA
